Organism: Caenorhabditis elegans
Source: WormBase development annotations

Genes expressed at this stage: WBPaper00040986 (56):
- alr-1 (Homeobox ARX homolog alr-1)
- ama-1 (DNA-directed RNA polymerase II subunit RPB1)
- attf-4 (AT hook-containing protein attf-4)
- C25D7.10 (TPT domain-containing protein)
- C50F7.5 (Basic proline-rich protein)
- cdc-5L (Cell division cycle 5-like protein)
- ceh-16 (Homeobox protein engrailed-like ceh-16)
- ceh-21 (Homeobox protein ceh-21)
- ceh-41 (Homeobox domain-containing protein)
- ceh-43 (Homeobox domain-containing protein;Homeobox protein ceh-43)
- ceh-6 (Homeobox protein ceh-6)
- cep-1 (Transcription factor cep-1)
- cnd-1 (Neurogenic differentiation factor 1)
- dhhc-10 (Palmitoyltransferase)
- die-1 (C2H2-type domain-containing protein)
- dsl-1 (Delta-like protein dsl-1)
- egl-27 (Egg-laying defective protein 27;GATA-type domain-containing protein)
- egl-5 (Homeobox protein egl-5)
- elt-1 (GATA-type domain-containing protein;Transcription factor elt-1)
- elt-6 (Transcription factor elt-6)
- eor-1 (C2H2-type domain-containing protein;Zinc finger protein)
- F21D5.9 (C2H2-type domain-containing protein)
- fkh-4 (Forkhead box protein fkh-4)
- gadr-1 (pseudo)
- ges-1 (Gut esterase 1)
- glp-1 (glp-1/Notch intracellular domain)
- lin-26 (Transcription factor lin-26)
- lin-39 (Homeobox protein lin-39)
- lsy-27 (Zinc finger protein lsy-27)
- mab-5 (Homeobox protein mab-5)
- madf-10 (MADF domain-containing protein)
- mnm-2 (Zinc finger protein mnm-2)
- moe-3 (CCCH-type zinc finger protein moe-3)
- myrf-2 (Myelin regulatory factor homolog 2, N-terminal)
- nfyb-1 (Nuclear transcription factor Y subunit nfyb-1)
- nhr-171 (Nuclear receptor domain-containing protein)
- nhr-23 (Nuclear hormone receptor family member nhr-23)
- nhr-25 (Nuclear hormone receptor family member nhr-25)
- nhr-49 (NR LBD domain-containing protein;Nuclear hormone receptor family member nhr-49)
- nhr-68 (NR LBD domain-containing protein;Nuclear hormone receptor family member nhr-68)
- nhr-69 (Nuclear hormone receptor family member nhr-69)
- pal-1 (Homeobox protein pal-1)
- pgp-3 (Multidrug resistance protein pgp-3)
- pha-4 (Defective pharyngeal development protein 4)
- R144.3 (C2H2-type domain-containing protein)
- rad-54.L2 (Helicase ARIP4;Helicase ATP-binding domain-containing protein)
- rbm-26 (C3H1-type domain-containing protein;RRM domain-containing protein)
- saeg-2 (Suppressor of activated egl-4 protein 2)
- sdz-28 (BTB domain-containing protein)
- sup-37 (C2H2-type domain-containing protein)
- swsn-7 (ARID domain-containing protein;SWI/SNF chromatin remodeling complex subunit swsn-7)
- tbx-8 (T-box transcription factor tbx-8)
- tps-2 (Alpha,alpha-trehalose-phosphate synthase;Trehalose-6-phosphate phosphatase C-terminal domain-containing protein)
- ttx-3 (LIM/homeobox protein ttx-3)
- unc-130 (Forkhead box protein unc-130)
- zip-8 (bZIP transcription factor 8)

Life stage: 510 min post first-cleavage Ce
The time period encompassing the 510th minute post first cleavage at 20 Centigrade with respect to Sulston's lineage tree.
Identifier: WBls:0000621
Parent terms: is a occurrent; is a C. elegans life stage occurring during 2-fold embryo; part of 2-fold embryo Ce
